Mesoderm cell, Endoderm
Mus musculus, CellMarker 2.0

Cell Ontology: CL:0000222
Papers: Single-cell patterning and axis characterization in the murine and human definitive endoderm. Cell research 2020 (PMID 33106598)
Tissue: Endoderm
Condition: normal

Marker genes (2):
- Foxf1 (forkhead box F1): experiment (PMID 33106598)
- Hand1 (heart and neural crest derivatives expressed 1): experiment (PMID 33106598)
